# positive regulation of adipose tissue development (GO:1904179)

Organism: Rattus norvegicus
Source: miEAA, GO Annotations indirect mature

microRNAs (7):
- rno-miR-138-5p
- rno-miR-140-5p
- rno-miR-200a-3p
- rno-miR-27a-5p
- rno-miR-34a-5p
- rno-miR-93-5p
- rno-miR-9a-5p
